# HYPK

Organism: Homo sapiens
Source: miEAA, NPInter mature

microRNAs (3):
- hsa-miR-1229-3p
- hsa-miR-136-3p
- hsa-miR-340-5p
